absent myocardial trabeculae
Mus musculus, Mouse Genome Informatics, Mammalian Phenotype annotations of single-gene genotypes

absence of the supporting bundles of muscular fibers lining the walls of the heart

Identifier: MP:0000293
Synonyms: absence of trabeculae; absent trabeculae; failure of myocardial trabecular formation; failure of trabecular formation
Parent terms: is a abnormal myocardial trabeculae morphology
Child terms with annotated genes: absent trabeculae carneae (13)

Genes whose perturbation gives this phenotype (13):
- Aldh1a2 (aldehyde dehydrogenase family 1, subfamily A2): Aldh1a2<tm1Ipc>/Aldh1a2<tm1Ipc> PMID:10192400
- Angpt1 (angiopoietin 1): Angpt1<tm1Sato>/Angpt1<tm1Sato> PMID:8980224; Angpt1<tm2Sato>/Angpt1<tm2Sato> PMID:8980224
- Arid1a (AT-rich interaction domain 1A): Arid1a<m1Mag>/Arid1a<m1Mag> PMID:23129809
- Efnb2 (ephrin B2): Efnb2<tm1And>/Efnb2<tm1And> PMID:9630219; Efnb2<tm1And>/Efnb2<tm1And> PMID:11880349
- Ephb4 (Eph receptor B4): Ephb4<tm1And>/Ephb4<tm1And> PMID:10518221
- Erbb2 (erb-b2 receptor tyrosine kinase 2): Erbb2<tm1Gne>/Erbb2<tm1Gne> PMID:9362461; Erbb2<tm1Haus>/Erbb2<tm1Haus> PMID:7477377
- Hand2 (heart and neural crest derivatives expressed 2): Hand2<tm1Dsr>/Hand2<tm1Dsr> PMID:9171826
- Hif1a (hypoxia inducible factor 1, alpha subunit): Hif1a<tm1Pec>/Hif1a<tm1Pec> PMID:14659802
- Mapk14 (mitogen-activated protein kinase 14): Mapk14<tm1Nbr>/Mapk14<tm1Nbr> PMID:10949032
- Nkx2-5 (NK2 homeobox 5): Nkx2-5<tm1Siz>/Nkx2-5<tm1Siz> PMID:10021345
- Ovol2 (ovo like zinc finger 2): Ovol2<tm1Sito>/Ovol2<tm1Sito> PMID:17573777
- Tek (TEK receptor tyrosine kinase): Tek<tm1Ber>/Tek<tm1Ber> PMID:15899871; Tek<tm1Dmt>/Tek<tm1Dmt> PMID:15899871
- Tmod1 (tropomodulin 1): Tmod1<tm1Vmf>/Tmod1<tm1Vmf> PMID:14657235

Further genes annotated to more specific terms (9):
- Ep300 (E1A binding protein p300)
- Erbb4 (erb-b2 receptor tyrosine kinase 4)
- Gjc1 (gap junction protein, gamma 1)
- Has2 (hyaluronan synthase 2)
- Htr2b (5-hydroxytryptamine (serotonin) receptor 2B)
- Nr2f2 (nuclear receptor subfamily 2, group F, member 2)
- Nrg1 (neuregulin 1)
- Por (cytochrome p450 oxidoreductase)
- Xbp1 (X-box binding protein 1)
